Organism: Homo sapiens
Source: GeneSigDB
Tissue: Lung not cancer
Study organism: Human
Platform: affy_U133Plus2
Source paper: PMID 18849563, SuppTable3b1

Genes (178):
ABHD6, AC000099.1, AC003029.1, AC010547.1, AC012652.1, AC024597.1, ADAMDEC1, ADCYAP1, AL360181.1, AL603926.1, AMIGO2, ANGEL1, ANKRD6, AP000251.2, APBB2, APOBEC1, ARHGEF12, ARPC5, ATF7, ATP13A4, ATP6V0A2, ATXN3, AUNIP, BCAP29, BHLHE22,
BKGD, BUB1, BX248098.1, C1QTNF7, CBLN1, CCDC169, CCDC180, CEP126, CHRNA10, CHRNB3, CIRBP, CLEC4D, COL10A1, COX11, COX14, CR1, CREBZF, CSPP1, CYP4V2, DAAM1, DDHD2, DEFB119, DEMA1, DLC1, DMAC2L,
DNAH10, EFCAB7, EI24, ELAC1, ELP1, EPHA4, ERMP1, FAT3, FBLN7, FOXP1, GABBR2, GALNTL6, GDPD1, GET4, GKAP1, GOLGA6L1, GOLM2, GPR52, GSTCD, GTF2H2C, H2AJ, HHEX, HNRNPC, HPGD, IFT20,
IGHG1, IL24, KANK3, KDM1A, KHDC1, KIF3A, KITLG, KLF8, KLHDC10, KLHL22, KPNA1, LARP7, LCMT1, LEPROT, LETMD1, LGALS8, LINC00301, LMAN1L, LPAL2, LRP1B, LRP5, LSP1, LTBP4, MASP2, MCUR1,
MDS2, MECP2, MIR570, MITF, MR1, MRPS25, MRPS9, MS4A1, MTARC2, MTERF2, MYT1, NAA35, NAPEPLD, NSMCE4A, NT5C1B, NT5C1B-RDH14, NT5DC4, OSGEPL1, OTX1, PGA5, PHKB, PLEKHH2, PPP3CC, PRTG, PTCH1,
PYHIN1, PYROXD1, RARA, RBBP6, RHOT1, RMST, ROBO1, RP11-157E14.1, RP11-372E1.4, RP11-38P22.2, RP11-453E17.1, RP11-767N6.7, RP11-785H5.1, RP11-93L9.1, RP5-1027G4.3, RP5-855F14.1, RP9, RUNX1T1, SEMA6D, SEPHS1, SERF1A, SH3GL3, SHMT1, SLA2, SLC12A3,
SLC17A4, SLC2A3, SLC2A5, SLITRK6, SOX4, SPAM1, SRCIN1, SRSF8, TAS2R14, TFAP2D, TLCD5, TMEM150C, TMEM62, TNFSF18, UBTF, WBP4, WFDC10A, YY1, ZCRB1, ZFP14, ZNF177, ZNF204P, ZNF23, ZNF248, ZNF30,
ZNF302, ZNF44, ZNRF1

Signature: Lung_not_cancer_Bhattacharya09_220genes_FEV1/FVCinCOPD
SuppTable 3b. Gene annotation and significance scores for the 220 probe sets showing significant correlation between gene expression and FEV1/FVC in COPD cases and control subjects
